Set: PMC7226606 F1
Species: Homo sapiens
Database: Enrichr library PFOCR Pathways 2023
Study: PMC7226606
Set type: genes read from a pathway figure of a published paper
Resource: https://pfocr.wikipathways.org/

Genes (9):
- ACLY (ATP citrate lyase)
- EGF (epidermal growth factor)
- LDHA (lactate dehydrogenase A)
- MDM2 (MDM2 proto-oncogene)
- MTOR (mechanistic target of rapamycin kinase)
- PLP2 (proteolipid protein 2)
- PTEN (phosphatase and tensin homolog)
- SIRT3 (sirtuin 3)
- SRC (SRC proto-oncogene, non-receptor tyrosine kinase)
